atp-binding cassette (abc) transporter complex, transmembrane substrate-binding subunit-containing
Homo sapiens, Harmonizome dataset COMPARTMENTS Text-mining Protein Localization Evidence Scores

A complex for the transport of metabolites into the cell, consisting of 4 subunits: a transmembrane substrate-binding protein (known as the S component), and an energy-coupling module that comprises two ATP-binding proteins (known as the A and A' components) and a transmembrane protein (known as the T component). Transport of the substrate across the membrane is driven by the hydrolysis of ATP. (Gene Ontology, GO_0035796)

Set type: cellular component
Association: protein-cellular component associations from automated text-mining of biomedical literature
Measurement: association by text-mining

Genes (4):
- PTBP1 (polypyrimidine tract binding protein 1)
- FOLR2 (folate receptor beta)
- FOLR1 (folate receptor alpha)
- HM13 (histocompatibility minor 13)
